Organism: Drosophila melanogaster
Source: FlyEnrichr library GO Biological Process GeneRIF Predicted zscore
Set type: genes predicted for the term from their co-expression with genes already linked to it

Genes (102):
- Toll-7 (Toll-7)
- Nrx-IV (Neurexin IV)
- br (broad)
- Inx3 (Innexin 3)
- rols (rolling pebbles)
- Dll (Distal-less)
- dlp (dally-like)
- ds (dachsous)
- drl (derailed)
- bowl (brother of odd with entrails limited)
- Nrg (Neuroglian)
- gukh (GUK-holder)
- heph (hephaestus)
- grn (grain)
- rump (rumpelstiltskin)
- knk (knickkopf)
- hid (head involution defective)
- sinu (sinuous)
- mew (multiple edematous wings)
- pon (partner of numb)
- fw (furrowed)
- ed (echinoid)
- sas (stranded at second)
- vg (vestigial)
- Delta (delta)
- Tollo (tollo)
- Cirl (Calcium-independent receptor for alpha-latrotoxin)
- vn (vein)
- hbs (hibris)
- ft (fat)
- salm (spalt major)
- Cep135 (Centrosomal protein 135kDa)
- jing (jing)
- CtBP (C-terminal Binding Protein)
- ex (expanded)
- Cad96Ca (Cadherin 96Ca)
- Wnt5 (Wnt oncogene analog 5)
- pk (prickle)
- fz (frizzled)
- CBP (sarcoplasmic calcium-binding protein)
- Ptp10D (Protein tyrosine phosphatase 10D)
- Act5C (Actin 5C)
- pzg (putzig)
- eyg (eyegone)
- ab (abrupt)
- wg (wingless)
- tsh (teashirt)
- mthl5 (methuselah-like 5)
- zip (zipper)
- B-H1 (BarH1)
- fra (frazzled)
- Lam (Lamin)
- Ser (Serrate)
- en (engrailed)
- 18w (18 wheeler)
- mirr (mirror)
- ec (echinus)
- noc (no ocelli)
- shg (shotgun)
- ihog (interference hedgehog)
- emc (extra macrochaetae)
- sano (serrano)
- esn (espinas)
- fng (fringe)
- sd (scalloped)
- mav (maverick)
- gbb (glass bottom boat)
- Fas3 (Fasciclin 3)
- shf (shifted)
- exd (extradenticle)
- Trl (Trithorax-like)
- brk (brinker)
- kkv (krotzkopf verkehrt)
- Src42A (Src oncogene at 42A)
- hh (hedgehog)
- Gli (Gliotactin)
- fz2 (frizzled 2)
- Psi (P-element somatic inhibitor)
- DCP2 (Decapping protein 2)
- robo2 (roundabout 2)
- tara (taranis)
- dally (division abnormally delayed)
- N (Notch)
- ci (cubitus interruptus)
- Egfr (Epidermal growth factor receptor)
- ptc (patched)
- tkv (thickveins)
- mth (methuselah)
- PlexB (Plexin B)
- Sema2b (Semaphorin 2b)
- ara (araucan)
- Cad99C (Cadherin 99C)
- Inx2 (Innexin 2)
- trn (tartan)
- stan (starry night)
- vari (varicose)
- uif (uninflatable)
- grh (grainy head)
- Dlish (Dachs ligand with SH3s)
- ogre (optic ganglion reduced)
- nkd (naked cuticle)
- fj (four-jointed)

Gene list: regulation of establishment of planar polarity (GO:0090175)
